Organism: Drosophila melanogaster
Source: Alliance of Genome Resources disease annotations
Evidence codes: IEA electronic annotation

Associated genes (2):
- Fit1 (Fermitin 1): implicated via orthology, IEA based on FERMT1 (Hsa)
- Fit2 (Fermitin 2): implicated via orthology, IEA based on FERMT1 (Hsa)

Further genes annotated to more specific terms (10):
- shot (short stop)
- Odc1 (Ornithine decarboxylase 1)
- Odc2 (Ornithine decarboxylase 2)
- Tsp74F (Tetraspanin 74F)
- mew (multiple edematous wings)
- Grip (Glutamate receptor interacting protein)
- LanA (Laminin A)
- Itgbn (Integrin betanu subunit)
- LanB2 (Laminin B2)
- Kdm3 (Lysine demethylase 3)

Disease: vesiculobullous skin disease
A bullous skin disease that is characterized by fluid filled blisters.
Identifier: DOID:2731
Synonyms: Vesicular Skin Disease; Vesicular Skin Diseases; Vesiculobullous Dermatoses; vesiculobullous skin diseases
Parent terms: is a bullous skin disease
Child terms with annotated genes: atrichia with papular lesions (3); epidermolysis bullosa (9); Blister (2)
